Phenotype: chemical compound accumulation: abnormal (phosphatidylethanolamine)
Species: Saccharomyces cerevisiae S288C
Database: Saccharomyces Genome Database phenotype annotations
Parent terms: is a chemical compound accumulation: abnormal

Genes whose perturbation gives this phenotype (1):
- ALE2 (Ale2p): null, classical genetics, decrease in palmitoleic acid-containing PE species and an increased in saturated fatty acid-containi PMID:39970228
